Organism: Homo sapiens
Source: Harmonizome dataset Pathway Commons Protein-Protein Interactions
Set type: interacting protein
Association: protein-protein associations from low-throughput or high-throughput protein-protein interaction data
Measurement: association by data aggregation

Genes (209):
MYH10, SKA3, MSX1, TRIM33, RPS7, SACK1D, RCBTB1, LDHB, ESS2, RAB23, EMC1, SNX3, MYL12A, WDR41, RAC3, BCAP31, CDC23, RHOC, H1-3, SF3B5, RPL11, HOXA9, SURF4, MYL6, TIMM44,
TNRC6C, NUP50, UBC, ANAPC10, TIA1, GCN1, RPS19BP1, TIMM8B, MSANTD4, IPO5, GFAP, SPCS2, ZMAT5, IMMT, PLS3, SSBP1, DNAJA2, CFL1, XPO5, GIPC1, MED8, LSM14A, SSRP1, TP53, ACTR1A,
SMARCB1, RAE1, BCAS2, PRMT1, TUBB, KLF16, LMAN1, PRKCSH, GTSE1, HACD3, TAF15, ALYREF, SEPTIN9, NCOR1, RNF2, CTPS1, HAP1, PTBP3, VTI1A, FIS1, TMED10, SEL1L, TIMM8A, UPF2, BCL7C,
YIPF1, RPL35A, CHAF1A, IER3IP1, CLASP1, NUP155, MARCKS, DNAJC9, NRF1, CAMSAP3, YKT6, UBL4A, ASF1A, VAPA, RPS4X, TIMM13, LSM2, GATAD2A, RBFOX2, SEC16A, PRPF31, RNPC3, TNPO1, COX5B, PGRMC1,
NACA, SH3GL3, RAN, SERPINE1, PRPF19, RPS28, HOXB9, PHB2, ASH2L, CUL2, RPS14, RAB10, MED30, RPL38, HSP90AA1, CDC42, ARL1, ABL1, NGLY1, NEFM, ERLEC1, FIP1L1, CEP55, TXN, HOXC8,
COA5, CSE1L, CAD, CELF2, RPS27, HMGB1, TNPO2, TMPO, PPIL1, POLR2A, TUBA1C, ZNF768, SNRPE, ARL8B, SEC62, WDR48, HIKESHI, HMMR, SPCS3, TERF2, CNOT12, HOXC9, RPS11, TMEM38B, RPL30,
PRC1, RABGAP1, GNL3L, PIP4K2A, ARCN1, TUBA1A, DYNLL2, TF, SNAP29, RPS10, SNRPA, HNRNPA1, ANXA2, MAP7D2, RAB8B, COL1A1, UPF1, CDK2, TRIP11, TFCP2, GLG1, RBM39, ENDOD1, BET1, GSTP1,
BACH1, SMARCA5, PHB1, THOC2, XPO1, MZT2B, LENG1, MKI67, VAT1, RAB1A, AP3B1, SEC24B, DAZAP1, TARDBP, RPRD1A, FLYWCH1, HEY1, UGGT1, MARK2, CPSF6, SRP19, PDCD6, FLOT1, CCDC59, RABAC1,
SPAG5, ATL3, MAZ, PDCD7, SNRNP35, SRI, DES, C1orf35, TOPBP1

Set: RER1
retention in endoplasmic reticulum sorting receptor 1. The protein encoded by this gene is a multi-pass membrane protein that is localized to the golgi apparatus. It is involved in the retention of endoplasmic reticulum (ER) membrane proteins in the ER and retrieval of ER membrane proteins from the early Golgi compartment to facilitate gamma-secretase complex assembly. [provided by RefSeq, Oct 2009] (NCBI Entrez Gene Database, 11079)
Link: http://www.ncbi.nlm.nih.gov/gene/11079
